trigeminal ganglion development (GO:0061551)
Danio rerio, FishEnrichr library GO Biological Process GeneRIF

Set type: genes linked to the term through PubMed papers that mention both

Genes (11):
- ackr3a (atypical chemokine receptor 3a)
- chrna4b (cholinergic receptor, nicotinic, alpha 4b)
- chrna6 (cholinergic receptor, nicotinic, alpha 6)
- cxcl12a (C-X-C motif chemokine ligand 12a)
- gnrh3 (gonadotropin-releasing hormone 3)
- her4.2 (hairy-related 4, tandem duplicate 2)
- irx4a (iroquois homeobox 4a)
- mmp25b (matrix metallopeptidase 25b)
- olfm1a (olfactomedin 1a)
- olfm1b (olfactomedin 1b)
- ptmaa (prothymosin alpha a)
